# Vascular Remodeling

Organism: Homo sapiens
Source: miEAA, TAM Function precursor

microRNAs (2):
- hsa-mir-125a
- hsa-mir-34a
